PROM1 (Homo sapiens): relations recorded in curated interaction databases

PROM1 interacts with ACTB (IntAct/BioGRID) [PMID 18654668]; ADGRL2 (IntAct) [PMID 23084749]; AIF1L (IntAct) [PMID 23084749]; ATP5MC3 (IntAct) [PMID 23084749]; BCAP31 (IntAct) [PMID 23084749]; CCDC167 (IntAct) [PMID 23084749]; CCDC63 (IntAct) [PMID 23084749]; CCL2 (IntAct) [PMID 23084749]; CD63 (IntAct) [PMID 23084749]; CD81 (IntAct) [PMID 32900848]; CDHR1 (BioGRID) [PMID 18654668]; CLN5 (IntAct) [PMID 23084749]; CRB3 (IntAct) [PMID 23084749]; CTNNB1 (IntAct) [PMID 23084749]; CXCL14 (IntAct) [PMID 23084749]; CYB5A (IntAct) [PMID 23084749]; EEA1 (BioGRID) [PMID 30873590]; ELOVL5 (IntAct) [PMID 23084749]; EXOC1 (IntAct) [PMID 31413325]; GHITM (IntAct) [PMID 23084749]; HDAC6 (IntAct/BioGRID) [PMID 23084749]; HK2 (BioGRID) [PMID 35975322]; IFITM1 (IntAct) [PMID 23084749]; IFITM3 (IntAct) [PMID 23084749]; ITM2B (IntAct) [PMID 23084749].
PROM1 interacts with KRAS (BioGRID) [PMID 30639242]; KRTCAP2 (IntAct) [PMID 23084749]; LAMP1 (BioGRID) [PMID 29760280]; LYPD6B (IntAct) [PMID 23084749]; NEDD4 (BioGRID) [PMID 29760280]; OR1D4 (BioGRID) [PMID 33961781]; PIK3R1 (BioGRID) [PMID 23569237]; PLEKHA5 (IntAct/BioGRID) [PMID 20936779]; PLP2 (IntAct) [PMID 23084749]; SERP1 (IntAct) [PMID 23084749]; SIGLECL1 (BioGRID) [PMID 33961781]; SPCS1 (IntAct) [PMID 23084749]; SRC (BioGRID) [PMID 23569237]; SYNJ2BP (BioGRID) [PMID 31536960]; TMEM165 (IntAct) [PMID 23084749]; TMEM230 (IntAct) [PMID 23084749]; TOMM22 (BioGRID) [PMID 31536960]; TRIM67 (BioGRID) [PMID 36215168]; TSG101 (BioGRID) [PMID 29760280, 30873590]; USP11 (BioGRID) [PMID 35975322]; VKORC1 (IntAct) [PMID 23084749]; YIPF6 (IntAct) [PMID 23084749].